Organism: Homo sapiens
Source: Harmonizome dataset CCLE Cell Line Gene Expression Profiles
Set type: cell line
Association: gene-cell line associations by differential expression of gene across cell lines
Measurement: gene expression by microarray

High expression (181):
LINC01465, FYB2, PLA2G3, FBN2, STX18, SLC25A3, MSX1, KRTAP2-2, HAPLN3, ALG1, PTPRJ, CILP, DENR, MISO1, DOK7, PCDHGA10, RBP2, FBXL17, POLR3B, ERFE, HNRNPL, PRIMA1, TRIM2, MEOX1, SMR3B,
CSPG5, RCN2, LOC400655, FKTN, CALY, GPR180, TMTC3, GXYLT1, CRISPLD1, DTWD2, EYA4, LRAT, KCNJ1, UCP1, CCDC146, ERLIN2, TPTE, TMEM192, KLHL1, SLC48A1, TMEM120B, UNC119B, KAZN, FGF18, CELSR1,
TMEM144, KRTAP2-1, NAA25, ZNF286A, PDGFRL, BOC, COL9A2, SPPL3, PRPF39, TMEM106C, ALDH18A1, MCF2, GASK1A, LOC727924, MECOM, TMEM167A, PPIB, MEGF9, SLC9A6, LOC100506730, OSBPL11, ALG10B, RAB11FIP4, NRG4, IP6K3,
SUDS3, IL1R2, ETNPPL, METTL25, TRAM1L1, PHF2P1, RD3, ZBBX, TPMT, SLC27A6, NOPCHAP1, EGFL6, DYRK2, HMGN5, MAL, EMX2, RXYLT1, PROM1, KLHL14, FOLH1, TBCCD1, PIK3R3, RPL27A, DRC12, TMEM184C,
RBP7, PTCHD1, PRRG3, RBBP8, TWSG1, NR3C2, GFRA3, CTNNB1, DMRT3, CCKBR, SLITRK5, CAPS2, SRPRB, ICMT, ARL6IP1, ENTPD7, DNAAF4, RAB12, UFL1, CIMAP3, TMEM168, FMR1NB, METTL21A, FAT2, STOX2,
ANO5, ACADL, MIR99AHG, SCLT1, MEIS1, OR2B6, OPRK1, CCDC178, MFSD6L, ABCG5, GLIS3-AS1, LRPAP1, IFT70A, LYG1, SLC6A12, SLC18B1, TRIL, TMEM178A, REEP5, ZNF236, MLEC, CNPY2, TM2D3, OGDHL, CKMT2,
KIF1C, ALG6, CDKL2, SLC2A13, RPL22L1, GOLGA2P5, ESPN, ZMPSTE24, CERT1, HMGCR, KCNJ5-AS1, CCDC3, SHISA3, PCDHB15, KRR1, PIGK, FAABTP, RHEX, STK31, SLC51A, CRHR1, ADAM17, TCL1B, FUT9, ZNF2,
MON2, CASQ1, SLC26A11, LARGE2, LOC647323, MDH1B

Low expression (247):
ACTN3, CDH22, LOC100505622, TM9SF3, LOC100507516, EMILIN1, CLK3, GLTPD2, LRCH4, C1QTNF4, SAMD4B, NXF5, SNAPC5, ARFGAP3, LOC339352, WDTC1, CPA1, ROM1, HSPH1, FZR1, H2BC12, HELZ2, TFPT, SHFL, GPR31,
LINC00184, COX8C, CHRM4, C16orf78, OTOF, CALHM3, IGSF6, RRN3P2, JAK1, CBY2, HAP1, TOP3B, C11orf68, GLI4, TAPBP, CCL21, HHIPL2, TAPBPL, OR2L2, PARP9, ALX4, GLYATL2, LOC100128374, PEBP4, BAG6,
ACTL6B, ADARB2, POU4F3, MORC2-AS1, ELAPOR1, CCL11, SLC35H1, MAN2A1, THBS3, SPAG9, CSMD2, SPNS3, OSBPL7, C2orf81, LCE2B, NXPE1, AMN1, PGLYRP1, C1QTNF1, MAG, BLK, LOC100507480, TNK2, GOLGA6L2, AIRE,
ZNF32-AS3, MMP24, CALCOCO1, KCNJ10, MYO1G, KLK8, SEC31A, ADGRB1, PABIR3, OTOR, CALML3, HSD17B3, RIIAD1, PPP2R3B, ITGA9, TAP2, ADRA1D, PROP1, RALY, LOC100288152, CD14, FAM111A, KRTAP7-1, GRIA3, ASB10,
SRC, KCNB1, FGF14, DHPS, FBXL9P, KRT73, ATF6B, PARP14, RELL2, SHH, H4C13, COPA, AP3B1, ATP6V0D2, DUSP18, DAB1, SPRR1A, SMAP1, LOC283914, LINC00475, RASGRP4, MAPK10, KLHL40, DTX3L, MAFF,
OGFR, TAP1, KRT37, KLK12, LMOD3, PECAM1, NODAL, ZNF408, SLC38A4, C1RL, CLEC3B, RNF13, SERPINA6, DNAI2, SPATA9, ILRUN, NNAT, FBXO7, PLXNB3, RBM42, NAALADL1, ANKUB1, CAPZA3, MBTD1, ATF3,
CASP7, AANAT, LOC100506047, ARFGAP1, IRF2, IL11, LAIR1, MCHR1, KYAT1, GIT1, CEMIP, ZNF781, C11orf21, GABRD, RGS9, VPS18, SIRPB2, SERPINI2, GPR82, C22orf46P, PDAP1, C20orf141, LOC100505711, SCGB1A1, HIVEP3,
RDH8, UMOD, LOC644794, CCDC88B, TNFSF14, NFKBIE, PRSS30P, DMWD, FKSG29, MINDY1, HOXA-AS2, EN2, ZNF23, LINC01550, ZNF609, TMEM71, EDN3, AGBL2, MGAM, SERPINB13, MYH15, NOX1, HLA-DRB6, HSPB9, GIMAP8,
IL3, HLA-J, HRH3, MPLKIP, LINC00474, RAB3GAP2, DRAP1, CEP250, KLHL17, GPR55, MS4A6E, OXER1, FAIM2, KIR3DL2, LOC100505942, GMNC, LINC00028, MEIS2, CCL4, EFCAB6, PSMB8, CHST8, DPP6, SCGB1C1, STAT5B,
MYPN, SORBS1, MYOM3, OLIG3, PHOX2B, FAM99B, CDH26, ADAMTSL1, AKAP3, STIP1, TLR9, GTPBP2, TTC31, ZIC4, IGHE, PRR35, ZER1, CACNA1A, ADAD1, TXNDC2, OTUD5, ZNF843

Gene set: ISHIKAWAHERAKLIO02ER
